Organism: Homo sapiens
Source: Enrichr library lncHUB lncRNA Co-Expression
Set type: genes whose expression correlates most with the named gene across public RNA-seq samples
Resource: https://amp.pharm.mssm.edu/lnchub/

Genes (100):
ABI3, AIF1, APOBEC3G, APOBEC3H, APOL3, ARHGAP25, BTN3A2, C1orf162, C1QA, C1QB, C1QC, CALHM6, CARD16, CCL5, CCR5, CD2, CD27, CD4, CD40, CD48, CD53, CD6, CD72, CD74, CD86,
CLEC10A, CRTAM, CXCR3, CXCR6, DOK2, FASLG, FCER1G, FERMT3, GIMAP1, GIMAP1-GIMAP5, GIMAP4, GIMAP5, GNGT2, GPR65, GPSM3, GZMA, GZMH, GZMK, HCLS1, HCST, HLA-DMA, HLA-DMB, HLA-DOA, HLA-DOB, HLA-DPA1,
HLA-DPB1, HLA-DQA1, HLA-DQA2, HLA-DQB1, HLA-DQB2, HLA-DRA, HLA-DRB1, HLA-DRB5, HLA-E, HLA-F, IFI30, IGFLR1, IGSF6, IL10RA, IL12RB1, ITGB2, KLRB1, KLRK1, LAG3, LAPTM5, LILRB4, LIMD2, LPXN, LST1, LY86,
NCF1, NECAP2, NFKBIE, NKG7, PDCD1, PILRA, PPM1M, PRF1, PSMB10, PSMB8, PSMB9, RASAL3, RHOG, SIRPG, SLAMF6, SLAMF8, SLC15A3, SNX20, SPI1, TIGIT, TIPE2, TNFRSF1B, TYROBP, VAV1, WAS

Gene list: HLA-DQB1-AS1
